# malate metabolic process

Organism: Nakaseomyces glabratus CBS 138
Source: Gene Ontology annotations
Aspect: biological process
Evidence codes: IEA electronic annotation

The chemical reactions and pathways involving malate, the anion of hydroxybutanedioic acid, a chiral hydroxydicarboxylic acid. The (+) enantiomer is an important intermediate in metabolism as a component of both the TCA cycle and the glyoxylate cycle.

Genes annotated directly: acts upstream of or within, IEA (4):
- MDH1 (malate dehydrogenase MDH1)
- CAGL0L06798g
- CAGL0L02035g
- CAGL0E01705g

Identifier: GO:0006108
Synonyms: malate metabolism
Parent terms: is a dicarboxylic acid metabolic process
